Gene list: TG(22:2(13Z,16Z)/24:1(15Z)/22:4(7Z,10Z,13Z,16Z))
Species: Homo sapiens
Database: Harmonizome dataset HMDB Metabolites of Enzymes
Link: http://www.hmdb.ca/metabolites/HMDB54482
Set type: metabolite
Association: protein-metabolite associations by manual literature curation
Measurement: association by literature curation

Genes (34):
- APOA1 (apolipoprotein A1)
- APOA4 (apolipoprotein A4)
- APOA5 (apolipoprotein A5)
- APOB (apolipoprotein B)
- APOC3 (apolipoprotein C3)
- APOE (apolipoprotein E)
- CD36 (CD36 molecule (CD36 blood group))
- CEL (carboxyl ester lipase)
- CES1 (carboxylesterase 1)
- CETP (cholesteryl ester transfer protein)
- CPT1A (carnitine palmitoyltransferase 1A)
- CPT1B (carnitine palmitoyltransferase 1B)
- CPT2 (carnitine palmitoyltransferase 2)
- DGAT1 (diacylglycerol O-acyltransferase 1)
- DGAT2 (diacylglycerol O-acyltransferase 2)
- LIPA (lipase A, lysosomal acid type)
- LIPC (lipase C, hepatic type)
- LIPE (lipase E, hormone sensitive type)
- LIPF (lipase F, gastric type)
- LIPG (lipase G, endothelial type)
- LPL (lipoprotein lipase)
- MGLL (monoglyceride lipase)
- MOGAT1 (monoacylglycerol O-acyltransferase 1)
- MOGAT2 (monoacylglycerol O-acyltransferase 2)
- MOGAT3 (monoacylglycerol O-acyltransferase 3)
- MTTP (microsomal triglyceride transfer protein)
- P4HB (prolyl 4-hydroxylase subunit beta)
- PLB1 (phospholipase B1)
- PNLIP (pancreatic lipase)
- PNLIPRP1 (pancreatic lipase related protein 1)
- PNLIPRP2 (pancreatic lipase related protein 2 (gene/pseudogene))
- PNPLA3 (patatin like domain 3, 1-acylglycerol-3-phosphate O-acyltransferase)
- PNPLA4 (patatin like domain 4, phospholipase and triacylglycerol lipase)
- SLC27A1 (solute carrier family 27 member 1)
